Organism: Gallus gallus
Source: Gene Ontology annotations
Aspect: cellular component
Evidence codes: IEA electronic annotation

Genes annotated directly (2):
- UPF1 (UPF1, RNA helicase and ATPase): part of, IEA
- ADAR (adenosine deaminase, RNA specific): part of, IEA

GO term: supraspliceosomal complex
Multicomponent complex of RNA and proteins that is composed of four active spliceosomes, termed native spliceosomes, connected to each other by the pre-mRNA. The supraspliceosome is the nuclear machine where the pre-mRNA processing takes place, like the 5'-end capping, 3'-end cleavage, splicing and editing.
Identifier: GO:0044530
Synonyms: supraspliceosome complex
Parent terms: is a spliceosomal complex
